GO term: zinc ion import into synaptic vesicle
Species: Canis lupus familiaris
Database: Gene Ontology annotations
Description: The directed movement of Zn2+ ions from the cytoplasm into the lumen of a cytoplasmic vesicle.
Identifier: GO:0099180
Synonyms: zinc import into synaptic vesicle; Zn2+ import into synaptic vesicle
Parent terms: is a zinc ion import into organelle
Aspect: biological process
Evidence codes: IEA electronic annotation

Genes annotated directly (1):
- SLC30A3 (solute carrier family 30 member 3): involved in, IEA
